Organism: Caenorhabditis elegans
Source: WormBase phenotype annotations

Genes whose perturbation gives this phenotype (2):
- daf-16 (Forkhead box protein O): (RNAi) WBPaper00033115
- ubh-3 (Ubiquitin carboxyl-terminal hydrolase): (RNAi) WBPaper00027616

Phenotype: age associated fluorescence reduced
Animals exhibit a decrease in the intensity of fluorescence signals in intestinal cells with advancing age, compared to control.
Identifier: WBPhenotype:0000468
Parent terms: is a developmental pigmentation variant
